# BAAT

Organism: Homo sapiens
Source: miEAA, miRTarBase mature

microRNAs (9):
hsa-miR-142-5p, hsa-miR-186-5p, hsa-miR-3133, hsa-miR-32-3p, hsa-miR-335-5p, hsa-miR-340-5p, hsa-miR-4311, hsa-miR-492, hsa-miR-5590-3p
